GO term: sucrose metabolic process
Species: Candida albicans SC5314
Database: Gene Ontology annotations
Description: The chemical reactions and pathways involving sucrose, the disaccharide fructofuranosyl-glucopyranoside.
Identifier: GO:0005985
Synonyms: sucrose metabolism
Parent terms: is a disaccharide metabolic process
Child terms with annotated genes: sucrose catabolic process (2)
Aspect: biological process
Evidence codes: IGI genetic interaction

Genes annotated directly (1):
- SUC1 (transcription factor): acts upstream of or within, IGI PMID:1729210

Further genes annotated to more specific terms (2):
MAL2, CAALFM_C504940WA
